Dengue virus 3 RNA-dependent RNA polymerase NS5 (gene: flavivirus polyprotein)
Homo sapiens, Enrichr library Virus-Host PPI P-HIPSTer 2020

Set type: human proteins that interact, or are predicted to interact, with a virus or viral protein
Resource: http://phipster.org/

Genes (15):
- YWHAQ (tyrosine 3-monooxygenase/tryptophan 5-monooxygenase activation protein theta)
- YWHAZ (tyrosine 3-monooxygenase/tryptophan 5-monooxygenase activation protein zeta)
- YWHAB (tyrosine 3-monooxygenase/tryptophan 5-monooxygenase activation protein beta)
- YWHAG (tyrosine 3-monooxygenase/tryptophan 5-monooxygenase activation protein gamma)
- COQ7 (coenzyme Q7, hydroxylase)
- STAT1 (signal transducer and activator of transcription 1)
- STAT3 (signal transducer and activator of transcription 3)
- BRCA1 (BRCA1 DNA repair associated)
- EP300 (EP300 lysine acetyltransferase)
- SPTAN1 (spectrin alpha, non-erythrocytic 1)
- TERF1 (telomeric repeat binding factor 1)
- YWHAE (tyrosine 3-monooxygenase/tryptophan 5-monooxygenase activation protein epsilon)
- B2M (beta-2-microglobulin)
- GRB2 (growth factor receptor bound protein 2)
- PPP5C (protein phosphatase 5 catalytic subunit)
